# HOXB9 (homeobox B9)

Organism: Homo sapiens
Source: ChEA3 tissue library, pancreas
Content: genes co-expressed with the factor in samples of this tissue

Co-expressed genes (300):
HOXB8, GABRD, CUBN, HTR6, MTCYBP21, SPRY4, ABCA10, ICAM5, IL27RA, RSPO4, EREG, PTX3, NFU1P2, OSR1, GPAT3, CHEK2, DNER, RP11-864G5.1, IGF2BP3, MOK, RP11-573D15.1, AC018641.7, CCT7P2, SEMA3A, UGT1A12P,
MTND5P1, RP11-178C3.8, RP11-294L11.1, ISM2, GOLGA8H, EPHA4, FEZ2, PPIAP19, UHRF2, C1QL4, GART, NPAS1, COL6A4P1, ERMP1, LIPA, DOCK11, NT5E, H2AP, ZNF280A, SMURF2, RP11-331H2.4, COLGALT1, PSPC1P1, PGAP1, CGREF1,
AK4P3, ZNF217, ADAM11, ALDH7A1, ERI1, RAP2B, RP11-575G13.2, DESI2, NOP2, GMPS, DLX1, ADARB1, NR2F1, PDCD11, ADGRG6, SH3TC2, MTND6P21, RP11-339B21.8, TPTE2P6, PKD1L1, GS1-393G12.13, WARS1, CCDC71L, DLG1, ERCC1,
FMNL2, CLDN11, GTF2H3, GEMIN5, GAPDHP14, RTTN, GJC1, THSD1, NUP155, TFAP2A, PYGB, DRC11, CDCA7, MRPS36P5, CYB5B, FAM86GP, FSD1, CALB2, RRP1B, MCCC2, ABCC2, TARBP1, ERCC6, SLC45A1, ECT2,
NUF2, MYC, GPSM2, DUXAP8, SLC38A2, MAP2K2, CCDC68, NMT2, ARMC12, SEMA3C, SMS, AC011290.5, PRDM8, SRPK1, PDE10A, F2R, SLC39A10, NDC1, AC012512.1, RNF182, NBPF7P, EIF2S3, IQCJ, FAM86JP, RP11-123M21.2,
SGK1, RP11-761N21.2, ASPM, LOC102724560, PTCD3, SHC3, DHX33, PDHA1, DLX4, RGMB, SERPINB9, VIM, ULBP3, RP11-96J15.1, HNRNPA1P10, NRROS, SMC4, CALML6, CAPRIN2, HSD3B7, UAP1, TBC1D3P1, INTS13, IGF2BP2, NEMP2,
PLBD1, NT5C1A, TUFM, KPNA4, ANKRD50, PALD1, NUP205, ANKRD34B, TRIM55, SMARCD2, WDR75, CBY2, NPAS2, LRPPRC, SPTLC1P1, RP11-312J18.5, STK17A, ALG1L13P, GNL3LP1, SNTB2, RAB27B, DENND5B, CCDC166, EFTUD2, RYK,
CEP170, RP11-216L13.17, SLC5A3, RFWD3, RBBP7, RAET1K, MBTPS2, RP11-551L14.7, EPOP, RP11-251G23.2, DFFA, IGKV1OR-2, WDR35, RP11-550F7.1, EEF1E1P1, MRPL30, C12orf56, RP1-272E8.1, NOC3L, SRGN, TXLNG, HEATR1, RP11-216L13.21, OSTN, UTP14A,
FOXD2, TRIP12, ANAPC1, PFAS, SCML2, RUMY3, CKAP5, FERP1, ZMYM1, SPDYE12, DKKL1, KCNIP3, MAT2A, KIF14, ZP3, SIX1, LMNB1, RP11-599J14.2, STIL, MSH2, HSD17B1P1, HOXA11, NOB1, PDPR, MYBBP1A,
UHRF1, NOM1, RP11-551L14.8, AC096582.9, PMPCA, ADD2, CTAGE7P, RP11-343C2.10, RP11-22B23.2, SPACDR, MRPS18AP1, DNTTIP1, PYGL, AKR1C6P, U2SURP, CTD-3199J23.6, NBPF8, PHB2, SLC25A6P5, DHTKD1, HNRNPA1P49, RP11-130L8.3, FAM220CP, LMNTD1, NKX2-5,
ANKRD13B, RP11-529F4.1, STMN3, SF3B3, SUPV3L1, ALDH4A1, BRINP3, HSPD1, NUDT21, IL9RP3, DHFR, CCDC39, CNN2P9, CTB-52I2.4, TERF2, P2RX5, XPO5, ESYT2, CTD-2083E4.5, DNAAF5, GNE, UBE2E3, SLC25A41, USP10, NCAPD2,
LRRC3, AC008522.1, OTX1, PAICS, KTN1, MCIDAS, AC024937.6, PRDM12, MCM6, PPM1G, TOPBP1, DDR2, BFSP1, NUP160, IL12A, WDR3, DPYD, NEMP1, DENND10P1, RP4-800G7.3, AIFM1, DDX47, GRIN2C, NDC80, RP11-59H1.1
